# duodenal

Organism: Homo sapiens
Source: Harmonizome dataset GeneRIF Biological Term Annotations
Set type: biological term
Association: gene-biological term associations from literature-supported statements describing functions of genes
Measurement: association by literature curation

Genes (86):
SLC31A1 TGFB1 PSCA GIPR IL17A NR0B2 GAST PDX1 ATP7A GRPR CYBRD1 TMPRSS15 TSLP NEUROG3 IL1B BECN1 CXCL8 HSPA1L KRAS CASR IL23A MPO BACH2 AURKA SSTR2
ISL1 NOS2 CCK CREB1 SOX9 CD4 TP53 IL2RA GNAS SELE TRPV6 AICDA SLC6A4 LTA FGFR2 HAMP HNMT HSPA2 MIR126 FGFR1 IL15 SHH CDH1 PPARG ESR1
PGC IFNG SLC11A2 SCT ABCB1 FGFR3 NRAS ESR2 ACO1 MMP3 KLF2 IL18 MMP9 FOXP3 SELL PODXL ALPI HLA-DQB1 SYP LCT IGF2BP3 MEN1 IL1RN HSPA1A ATP7B
CD59 MTOR TLR2 PTPRK MBL2 SST TAS1R1 HCRTR1 TNF CYP2C19 PGA3
